cellular response to starvation
Bos taurus, Gene Ontology annotations

Any process that results in a change in state or activity of a cell (in terms of movement, secretion, enzyme production, gene expression, etc.) as a result of deprivation of nourishment.

Identifier: GO:0009267
Parent terms: is a cellular response to nutrient levels; is a cellular response to stress; is a response to starvation
Child terms with annotated genes: cellular response to nitrogen starvation (9); cellular response to amino acid starvation (37); cellular response to glucose starvation (32); cellular response to calcium ion starvation (2)
Aspect: biological process
Evidence codes: IBA biological aspect of ancestor; IEA electronic annotation; ISS sequence or structural similarity

Genes annotated directly (6):
- ALB (albumin): involved in, IEA; ISS
- ATG14 (autophagy related 14): involved in, IBA; IEA
- CARTPT (CART prepropeptide): involved in, IEA; ISS; IBA
- FLCN (folliculin): involved in, ISS; IEA
- INHBB (inhibin subunit beta B): involved in, IEA; ISS
- KRT20 (keratin 20): involved in, ISS; IEA

Genes annotated directly: involved in, IBA (10):
RRAGD, PAK2, LOC539009, PAK1, RPTOR, PAK5, PAK3, RRAGB, RRAGA, LOC507930

Genes annotated directly: involved in, IEA (20):
LRRK2, SIRT1, SREBF2, ELAPOR1, WDR45B, JMY, STK26, STK24, MTOR, WIPI2, A0AAF6ZDH4, RIPOR1, MAP1LC3A, BMPR2, SREBF1, TFEB, GBA1, WDR45, TSC2, CLEC16A

Genes annotated directly: involved in, ISS (5):
TBC1D7, FOXO1, NUPR2, TTC5, MAP1LC3B

Further genes annotated to more specific terms (63):
AXIN1, PSENEN, YWHAZ, PRKAG3, PMAIP1, GABARAP, SAMTOR, RRP8, SUV39H1, DEPDC5, ATG7, MTMR3, BHLHA15, PICK1, ZC3H12A, WDR59, SESN3, GABARAPL2, SAR1B, RRAGC, HNRNPA1, TULP3, ATF4, EIF2AK2, PRKAG2,
SAR1A, MAPK3, PRKAG1, CDKN1A, WDR24, RNF152, RNF167, NUAK2, XBP1, NPRL2, IMPACT, MCU, LARS1, HSPA5, PLIN2, ATG5, ASNS, BECN2, EIF2S1, MIOS, KICS2, SEH1L, PLIN3, GABARAPL1, KPTN,
ITFG2, FOXO3, SESN2, NFE2L2, EIF2AK3, NPRL3, CASTOR1, PRKD1, BECN1, STK11, EIF2AK4, ATF2, KAT5
